Iron deficiency anemia
Homo sapiens, Enrichr library DisGeNET

Set type: genes associated with a disease
Resource: https://www.disgenet.org

Genes (31):
DAXX, HBA1, GADD45GIP1, STK11, CHMP2B, ABCD3, HFE, DMRT1, SLC11A2, TNFRSF1A, HAMP, HBB, CASP10, SOD1, HBA2, FAS, CACNA2D3, IREB2, TMPRSS6, EPO, BMP2, FASLG, TNF, TNFRSF1B, TFR2,
ACO1, F7, IL1B, CD55, TFRC, ATRX
